SP5 (Sp5 transcription factor)
Homo sapiens, ChEA3 tissue library, retina

Content: genes co-expressed with the factor in samples of this tissue

Co-expressed genes (300):
TRPS1 NFATC2 RNF149 MAFA CD2AP DDX43 MSX1 PKNOX2 ETF1 PIK3C2A IL5 BARX1 SPCS3 CTBP2P6 KRT31 PSMD11 HECA ANKRD30BL PSG2 ATF3 CEBPA SEL1L LARP1 DOLPP1 ADM
ARAP2 ZDHHC3 UBQLN1 YOD1 TMEM248 P2RY2 MAJIN KRTAP5-1 CHAC1 DUX4L19 RBP7 CDR2L LARP4B SLC7A1 KRT18P41 NPBWR1 NAA30 ZNF213 GATA5 YTHDF3 PDXDC1 HSPH1 GATAD2A ARHGEF2 NET1
PTP4A2 TRIM58 ISM2 ANKRD40 RB1 ARF1 FGF21 ARFGEF3 UBE3C NOMO3 SRXN1 DOCK6 MAP3K10 SIX2 OSBP MAP3K2 HDLBP OOEP GNA13 PRR18 GFOD1 DUX4L26 MCAM KRT34 HSPB2-C11orf52
IFNA20P DAZAP1 SIRPA RTN4RL2 RP11-244K5.6 IQGAP1 PKN1 BEND3 LITAF PIK3CB STAU1 BX842568.2 BMP8A RP11-138A23.1 PICALM CD55 FLNC RP11-564D11.3 RAPGEF1 TPM3 PCDH1 SLC39A8 ERO1B CUL4A IRS2
YBX2 IFNLR1 CERT1 DCAF10 SPESP1 TMEM131 PITPNM3 NKX3-1 SEMA4D GCH1 SAMD4A AC079781.5 RUBCN HLA-A RP11-1292F20.1 UBQLN4P1 LASP1 RALA EPOR MLEC RP3-336K20__B.2 EPRS1 OR2W3 P4HB YTHDF2
DUX4L18 TBXT MIEF1 TP53TG3D CEBPG PSMD5 SEC16A ILRUN PAQR5 CRACDL REXO1 DUX4L16 NOP9 PNPO ELOVL5 H3P4 IFNA22P DOCK5 TPST1 SESN2 TRIP12 LRRC59 OR2AO1P MELTF SEC61A1
BHLHA15 UBE2V1P5 SYPL2 CCSER2 ZNF280B MRAS BEGAIN KIF5B SLC31A1 UBE2O MAP3K9 UBE4A UFM1 ZBTB2 GRB2 FOSL2 CHST13 OSGIN2 SLC41A2 LARS1 NBEAL2 NGEF TMED5 AC026954.6 OVOL2
MCOLN1 ARRDC4 CNOT6LP1 CYP51A1 SERP1 MKX CCDC117 KCNK13 CGREF1 SLC39A14 PALLD ATP1B3 ATL3 ERC1 DERL3 VSIR NIPAL4 GTSF1L COG5 ISCA1P4 PSME4 VGLL2 MEX3D DRD5P1 NIPA2
BICD2 DENR CALU PPP1CB EYA4 HEATR5A CLTC CTH CUL5 PSMD12 HS3ST3A1 OTUD1 CHRD DUSP23 MFHAS1 TMBIM1 KHSRP ADM2 JPH1 OCRL OSBPL8 ZBTB7B BX842568.4 CCDC47 KIF13A
FSTL3 CHMP4C RP11-715F3.1 ANXA3 TMEM33 GRPEL2 WIZ PPP6R1 PGBP KTN1 TMED7-TICAM2 IFIT5 EIF3A TGFBI VPS4B HCFC1 IARS1 IFRD1 IFITM5 NFKBIB SEC24A RP5-862P8.2 TRAPPC14 FAM91A1 PTBP3
USO1 BRD4 KCNG3 OOSP1 RNF168 PDCL2P2 RPS20P23 IL12A RFK BROX GREP1 BIK TMED7 GOLGA4 CREBBP C1QL4 UPF1 ATP13A3 FBXO33 RGL3 GNA11 CTF2P EIF4G1 RNF10 SHQ1
RP11-216F5.1 RP11-1281K21.9 SMC2 CLDN9 LMO4 SLC9C1 ACBD3 USP14 RAB8A ZBTB32 OR10AC1 ADA RPL38P3 SDE2 SAMD4B RHOXF1P1 FAHD1 FLII GARS1 ASNS GALR2 RPS6P8 MSMO1 HTR7 C6orf132
